R1AR(WBbt:0004050)
Caenorhabditis elegans, WormEnrichr library Anatomic Associations WormBase 2018

Set type: genes associated with an anatomical structure

Genes (27):
arl-13, arl-6, bbs-1, bbs-2, bbs-5, bbs-8, ceh-13, che-13, che-2, cho-1, dmd-3, eat-20, ida-1, ins-2, ldb-1, lov-1, mab-20, mab-21, mab-23, mab-3, mec-6, osm-12, osm-5, pkd-2, sop-3,
unc-130, unc-17
